# irinotecan

Organism: Homo sapiens
Source: DrugCentral

Targets (15):
- ABCC1 (ATP binding cassette subfamily C member 1 (ABCC1 blood group)): transporter
- ADRA2C (adrenoceptor alpha 2C): pKi 6.336; gpcr
- ABCC2 (ATP binding cassette subfamily C member 2): transporter
- SLC22A1 (solute carrier family 22 member 1): pIC50 4.68; transporter
- TOP1 (DNA topoisomerase I): inhibitor; mechanism of action; enzyme
- ACHE (acetylcholinesterase (Yt blood group)): pKi 7.3; enzyme
- MMP1 (matrix metallopeptidase 1): pIC50 5.218; enzyme
- ABCB1 (ATP binding cassette subfamily B member 1): transporter
- SLC22A2 (solute carrier family 22 member 2): pIC50 5.57; transporter
- SLC47A1 (solute carrier family 47 member 1): pIC50 5.68; transporter
- SLC22A3 (solute carrier family 22 member 3): pIC50 4.13; transporter
- ABCC4 (ATP binding cassette subfamily C member 4 (PEL blood group)): transporter
- CHRM4 (cholinergic receptor muscarinic 4): pKi 6.664; gpcr
- SLC47A2 (solute carrier family 47 member 2): pIC50 5.1; transporter
- ABCG2 (ATP binding cassette subfamily G member 2 (JR blood group)): transporter
